# positive regulation of protein localization

Organism: Bos taurus
Source: Gene Ontology annotations
Aspect: biological process
Evidence codes: IEA electronic annotation; ISS sequence or structural similarity

Any process that activates or increases the frequency, rate or extent of a protein localization.

Genes annotated directly (9):
- CDH1 (cadherin 1): involved in, IEA; ISS
- DSC2 (desmocollin 2): involved in, IEA; ISS
- MAPRE1 (microtubule associated protein RP/EB family member 1): involved in, ISS
- AMOTL2 (angiomotin like 2): involved in, IEA; ISS
- CDH2 (cadherin 2): involved in, ISS
- JUP (junction plakoglobin): involved in, ISS; IEA
- PKP3 (plakophilin 3): involved in, ISS
- VIM (vimentin): involved in, ISS; IEA
- SEPTIN12 (septin 12): involved in, ISS; IEA

Genes annotated directly: involved in, IEA (5):
DSP MAP1A SFN VPS35 XIRP2

Further genes annotated to more specific terms (193):
TOMM7 CREBBP GHRH GCK ITGB1 TFRC DRC4 OR51E2 SIRT6 CACNG4 CLN3 TMED10 LRP4 F2RL1 PCM1 TERT TARDBP BAG3 BMP4 EIF4G1 NKD2 XPO4 MCU LRP1 ANG
VRK1 OAZ3 ZPR1 DPP10 ECT2 GOLPH3L CACHD1 EFCAB7 ACSL3 TRIM28 PRKD1 PRR5L EPB41 FBXW7 HCLS1 RIPOR1 AGR2 DDRGK1 SESN2 RAMP3 PTPN22 CNST CIB1 DNM1L TGFB1
G1K1D0 BAIAP3 MUSK CEP250 EGFR POFUT3 BICD1 GPLD1 CCDC88A EDEM1 CAMK1 GNAI1 NNAT ARF6 TYK2 B3GAT3 ATP2C1 PIK3R1 TPR PPID GSK3B RDX DAG1 DTX3L MSN
AKAP5 NLGN2 CHP2 CDK9 CEP290 EDEM2 TRPM5 PGRMC1 BLK ABCC8 TMEM35A NR1H4 ADCY8 CD81 ZDHHC1 OAZ1 PCNT LAMA1 EFNA5 PLS1 GPER1 STAC STAC2 PDPK1 LEP
MYO18A PRKCI MAPK1 PECAM1 ABCG1 GNL3 SNCA KIF20B TESK1 STAC3 YAP1 EPHA3 MESD RXRA RTN4 PARP9 GCG TMEM97 INS PPP3CB TGFB2 ZFAND1 NEUROD1 GRK2 IGF1
EPB41L2 IPO7 FGG UCN3 EDN1 ARHGEF16 OAZ2 LOC786363 MEPCE POFUT4 ANKRD1 RBM22 ENTR1 CHP1 SORL1 IRS2 WNK3 EZR MCRS1 ATP2B4 PIK3CA ITGA3 APOE MLXIPL SPTBN1
KIF5B CDK5RAP3 NGFR GHRL RFX6 RACK1 CEP131 ABHD17B C1QTNF3 AKT1 ZDHHC5 YWHAE PTPN23 PKP1 FRMD4A LIMK2 EP300 ICE1 PDX1 HSPA1L CROCC LARP7 IER3IP1 GPR137B PARK7
ABHD17A DSG1 DSG3 STX3 PRKCD MLLT6 ROCK2 ABHD17C PIK3R2 HDAC3 ZC3H12A NUP62 RAC1 NMD3 PRKACA CACNA2D1 CLIP3 PIAS1

Identifier: GO:1903829
Synonyms: positive regulation of cellular protein localisation; positive regulation of cellular protein localization; up regulation of cellular protein localisation; up regulation of cellular protein localization; up-regulation of cellular protein localisation; up-regulation of cellular protein localization
Parent terms: is a regulation of protein localization; is a positive regulation of biological process
Regulates: positively regulates intracellular protein localization
Child terms with annotated genes: positive regulation of protein transport (103); positive regulation of protein localization to chromatin (2); positive regulation of protein localization to lysosome (1); positive regulation of protein localization to cell-cell junction (2); positive regulation of protein localization to nucleus (44); positive regulation of protein localization to cilium (7); positive regulation of protein localization to mitochondrion (5); positive regulation of protein localization to cell periphery (46); positive regulation of protein localization to centrosome (4); positive regulation of protein localization to chromosome, telomeric region (1); positive regulation of protein localization to phagocytic vesicle (1); positive regulation of protein localization to membrane (47); positive regulation of protein localization to endoplasmic reticulum (3); positive regulation of protein localization to endosome (10); positive regulation of protein localization to cell surface (5)
